Organism: Homo sapiens
Source: miEAA, NPInter precursor

microRNAs (1):
hsa-mir-206

microRNA set: RP3-486L4.4
